familial erythrocytosis 7
Caenorhabditis elegans, Alliance of Genome Resources disease annotations

A primary polycythemia characterized by high oxygen affinity hemoglobin and compensatory polycythemia that has material basis in heterozygous mutation in either the HBA2 or HBA1 gene on chromosome 16p13.3.

Identifier: DOID:0111631
Synonyms: alpha-globin type erythrocytosis; alpha-globin type polycythemia; ECYT7; ERYTHROCYTOSIS 7
Parent terms: is a primary polycythemia
Evidence codes: IEA electronic annotation

Associated genes (2):
- glb-34 (Globin domain-containing protein): implicated via orthology, IEA based on HBA1 (Hsa), HBA2 (Hsa)
- glb-14 (Globin domain-containing protein): implicated via orthology, IEA based on HBA1 (Hsa), HBA2 (Hsa)
